SPDYE1 (Homo sapiens): relations recorded in curated interaction databases

SPDYE1 interacts with CDK1 (BioGRID) [PMID 15574121]; CDK2 (BioGRID) [PMID 15574121]; CDK5 (BioGRID) [PMID 15574121]; CDKN1B (BioGRID) [PMID 15574121].